regulation of Golgi to plasma membrane protein transport
Rattus norvegicus, Gene Ontology annotations

Any process that modulates the frequency, rate or extent of the transport of proteins from the Golgi to the plasma membrane.

Identifier: GO:0042996
Parent terms: is a regulation of protein transport; is a regulation of vesicle-mediated transport; is a regulation of protein localization to plasma membrane
Regulates: regulates Golgi to plasma membrane protein transport
Child terms with annotated genes: negative regulation of Golgi to plasma membrane protein transport (6); positive regulation of Golgi to plasma membrane protein transport (6)
Aspect: biological process
Evidence codes: ISO sequence orthology

Genes annotated directly (1):
- Vamp4 (vesicle-associated membrane protein 4): acts upstream of or within, ISO

Further genes annotated to more specific terms (11):
Lypla1, Csk, Pkdcc, Aldh7a1, Lyplal1, Cnst, Rack1, Acsl3, Cln3, Atp2c1, Anxa13
